Relations of Homo sapiens CREB5 in curated interaction databases, through Pathway Commons

CREB5 interacts with ADAMTSL4 (IntAct/BioGRID) [PMID 25416956, 32296183]; AGRN (BioGRID) [PMID 29872149]; AHCYL1 (BioGRID) [PMID 33961781]; AJUBA (IntAct/BioGRID) [PMID 32296183]; AKAP8L (IntAct/BioGRID) [PMID 32296183]; ALPP (IntAct/BioGRID) [PMID 32296183]; ANAPC11 (IntAct/BioGRID) [PMID 32296183]; ANKFY1 (BioGRID) [PMID 33961781]; ARIH1 (IntAct/BioGRID) [PMID 28514442, 33961781]; ATF2 (BIND/IntAct/BioGRID/HPRD) [PMID 8440710, 12805554, 26186194, 28514442, 33961781]; ATF3 (BIND) [PMID 12805554]; ATF4 (BIND) [PMID 12805554]; ATF7 (BIND/IntAct/BioGRID) [PMID 12805554, 26186194, 28514442, 33961781]; ATXN3 (IntAct) [PMID 32814053]; BACH1 (BIND/IntAct/BioGRID) [PMID 12805554, 26186194, 28514442, 33961781]; BACH2 (BIND/BioGRID) [PMID 12805554, 33961781]; BATF (BIND) [PMID 12805554]; BATF3 (BIND/IntAct/BioGRID) [PMID 12805554, 28514442, 32296183, 33961781]; BRCA1 (BioGRID) [PMID 25184681]; CDPF1 (IntAct/BioGRID) [PMID 32296183]; CEBPA (BIND) [PMID 12805554]; CEBPB (BIND) [PMID 12805554]; CEBPE (BIND) [PMID 12805554]; CEBPG (BIND/BioGRID) [PMID 12805554, 33961781]; CENPQ (BioGRID) [PMID 33961781].
CREB5 interacts with CERCAM (IntAct/BioGRID) [PMID 32296183]; CIB4 (IntAct/BioGRID) [PMID 32296183]; CIC (BioGRID) [PMID 29844126]; CNFN (IntAct/BioGRID) [PMID 32296183]; COL8A1 (IntAct/BioGRID) [PMID 25416956, 32296183]; CREB3 (BIND) [PMID 12805554]; CREBZF (BIND) [PMID 12805554]; CTBP1 (BioGRID) [PMID 35271311]; CYP21A2 (IntAct/BioGRID) [PMID 32296183]; CYSRT1 (IntAct/BioGRID) [PMID 32296183]; DDIT3 (BIND) [PMID 12805554]; DMWD (IntAct) [PMID 32814053]; EFEMP2 (IntAct/BioGRID) [PMID 25416956, 32296183]; EGLN3 (IntAct/BioGRID) [PMID 26972000]; ESR2 (BioGRID) [PMID 29509190]; EWSR1 (BioGRID) [PMID 24999758]; FBLN1 (IntAct/BioGRID) [PMID 32296183]; FBLN5 (BioGRID) [PMID 33961781]; FHL3 (IntAct/BioGRID) [PMID 32296183]; FOS (BIND/IntAct/BioGRID) [PMID 12805554, 25416956, 26186194, 28514442, 32296183, 33961781]; FOSB (BIND/IntAct/BioGRID) [PMID 12805554, 32296183, 33961781]; FOSL1 (BIND/IntAct/BioGRID) [PMID 12805554, 25416956, 32296183, 33961781]; FOSL2 (BIND/IntAct/BioGRID) [PMID 12805554, 25416956, 26186194, 27107012, 28514442, 32296183 and 1 more]; FRS3 (IntAct/BioGRID) [PMID 32296183]; FST (IntAct/BioGRID) [PMID 32296183].
CREB5 interacts with GPR37 (IntAct) [PMID 32814053]; GRN (IntAct) [PMID 32814053]; HNF4A (BIND) [PMID 14988562]; HOXA1 (IntAct/BioGRID) [PMID 32296183]; HSD3B7 (IntAct/BioGRID) [PMID 32296183]; ID3 (IntAct/BioGRID) [PMID 32296183]; IGFBP6 (IntAct/BioGRID) [PMID 32296183]; INSYN1 (BioGRID) [PMID 33961781]; INTS11 (IntAct/BioGRID) [PMID 32296183]; JDP2 (IntAct/BioGRID) [PMID 32296183]; JUN (BIND/IntAct/BioGRID/HPRD) [PMID 8440710, 12805554, 24981860, 25609649, 26186194, 26496610 and 3 more]; JUNB (BIND/IntAct/BioGRID) [PMID 12805554, 28514442, 33961781]; JUND (BIND/IntAct/BioGRID) [PMID 12805554, 26186194, 28514442, 33961781]; KIFC3 (IntAct/BioGRID) [PMID 25416956, 32296183]; KPRP (IntAct/BioGRID) [PMID 32296183]; KRT15 (IntAct/BioGRID) [PMID 25416956]; KRT31 (IntAct/BioGRID) [PMID 32296183]; KRT40 (IntAct/BioGRID) [PMID 25416956, 32296183]; KRT83 (IntAct/BioGRID) [PMID 32296183]; KRT85 (IntAct/BioGRID) [PMID 32296183]; KRT86 (IntAct/BioGRID) [PMID 32296183]; KRTAP1-3 (IntAct/BioGRID) [PMID 32296183]; KRTAP1-5 (IntAct/BioGRID) [PMID 32296183]; KRTAP10-1 (BioGRID) [PMID 25416956, 32296183]; KRTAP10-10 (IntAct/BioGRID) [PMID 32296183].
CREB5 interacts with KRTAP10-11 (IntAct/BioGRID) [PMID 25416956, 32296183]; KRTAP10-3 (BioGRID) [PMID 25416956]; KRTAP10-5 (IntAct/BioGRID) [PMID 25416956, 32296183]; KRTAP10-7 (IntAct/BioGRID) [PMID 25416956]; KRTAP10-8 (IntAct/BioGRID) [PMID 25416956, 32296183]; KRTAP10-9 (IntAct/BioGRID) [PMID 25416956, 32296183]; KRTAP12-3 (IntAct/BioGRID) [PMID 32296183]; KRTAP19-2 (IntAct/BioGRID) [PMID 32296183]; KRTAP19-3 (IntAct/BioGRID) [PMID 32296183]; KRTAP19-5 (IntAct/BioGRID) [PMID 32296183]; KRTAP19-6 (IntAct/BioGRID) [PMID 32296183]; KRTAP2-3 (BioGRID) [PMID 32296183]; KRTAP2-4 (IntAct/BioGRID) [PMID 32296183]; KRTAP22-1 (BioGRID) [PMID 32296183]; KRTAP3-1 (IntAct/BioGRID) [PMID 32296183]; KRTAP3-2 (IntAct/BioGRID) [PMID 25416956, 31515488, 32296183]; KRTAP4-1 (IntAct/BioGRID) [PMID 32296183]; KRTAP4-12 (IntAct/BioGRID) [PMID 25416956, 32296183]; KRTAP4-2 (IntAct/BioGRID) [PMID 25416956, 32296183]; KRTAP4-4 (IntAct/BioGRID) [PMID 32296183]; KRTAP4-5 (IntAct/BioGRID) [PMID 32296183]; KRTAP5-11 (IntAct/BioGRID) [PMID 32296183]; KRTAP5-2 (IntAct/BioGRID) [PMID 32296183]; KRTAP5-4 (IntAct/BioGRID) [PMID 32296183]; KRTAP5-6 (IntAct/BioGRID) [PMID 25416956, 32296183].
CREB5 interacts with KRTAP5-7 (IntAct/BioGRID) [PMID 32296183]; KRTAP5-9 (IntAct/BioGRID) [PMID 21516116, 32296183]; KRTAP6-1 (IntAct/BioGRID) [PMID 32296183]; KRTAP6-2 (IntAct/BioGRID) [PMID 32296183]; KRTAP6-3 (BioGRID) [PMID 32296183]; KRTAP7-1 (IntAct/BioGRID) [PMID 32296183]; KRTAP8-1 (IntAct/BioGRID) [PMID 32296183]; KRTAP9-2 (IntAct/BioGRID) [PMID 25416956, 32296183]; KRTAP9-3 (IntAct/BioGRID) [PMID 32296183]; KRTAP9-4 (IntAct/BioGRID) [PMID 25416956]; KRTAP9-8 (IntAct/BioGRID) [PMID 32296183]; LCE1C (IntAct/BioGRID) [PMID 32296183]; LCE2A (IntAct/BioGRID) [PMID 32296183]; LCE2C (IntAct/BioGRID) [PMID 32296183]; LCE4A (IntAct/BioGRID) [PMID 32296183]; LCE5A (IntAct/BioGRID) [PMID 32296183]; LGALS13 (IntAct/BioGRID) [PMID 21516116, 32296183]; LGR4 (BioGRID) [PMID 24639526]; LITAF (IntAct/BioGRID) [PMID 32296183]; LMX1B (IntAct/BioGRID) [PMID 32296183]; MAFG (BIND) [PMID 12805554]; MAFK (BIND) [PMID 12805554]; MDFI (IntAct/BioGRID) [PMID 25416956, 27107012, 32296183]; MGAT5B (BioGRID) [PMID 25416956, 32296183]; MLLT6 (IntAct/BioGRID) [PMID 28514442, 32296183, 33961781].
CREB5 interacts with MMADHC (IntAct/BioGRID) [PMID 32296183]; MTUS2 (IntAct/BioGRID) [PMID 25416956]; NADSYN1 (IntAct/BioGRID) [PMID 32296183]; NBPF19 (BioGRID) [PMID 32296183]; NFE2 (BIND) [PMID 12805554]; NFE2L1 (BIND) [PMID 12805554]; NOTCH2NLA (IntAct/BioGRID) [PMID 25416956, 32296183]; NOTCH2NLC (IntAct) [PMID 32296183]; PCSK5 (IntAct/BioGRID) [PMID 32296183]; PLA2G10 (IntAct/BioGRID) [PMID 32296183]; PPP2R2D (IntAct/BioGRID) [PMID 28514442, 33961781]; PRDM14 (IntAct/BioGRID) [PMID 32296183]; PRR22 (BioGRID) [PMID 32296183]; RBCK1 (IntAct/BioGRID) [PMID 32296183]; RBP3 (IntAct/BioGRID) [PMID 32296183]; RBPMS (IntAct/BioGRID) [PMID 25416956, 32296183]; RCHY1 (IntAct/BioGRID) [PMID 32296183]; RGS17 (IntAct/BioGRID) [PMID 32296183]; RGS20 (IntAct/BioGRID) [PMID 25416956, 32296183]; RIMBP3 (IntAct/BioGRID) [PMID 25416956]; RNF144B (BioGRID) [PMID 32296183]; RNF208 (IntAct/BioGRID) [PMID 32296183]; RNF4 (BioGRID) [PMID 29180619]; SIVA1 (IntAct/BioGRID) [PMID 32296183]; SNAPC5 (IntAct/BioGRID) [PMID 32296183].
CREB5 interacts with SPATA12 (IntAct/BioGRID) [PMID 32296183]; SPOP (BioGRID) [PMID 29996942]; SPOPL (IntAct/BioGRID) [PMID 32296183]; SPRED1 (IntAct/BioGRID) [PMID 32296183, 32814053]; SPRY1 (IntAct/BioGRID) [PMID 25416956, 32296183]; SPRY2 (IntAct/BioGRID) [PMID 25416956]; SPRY3 (IntAct/BioGRID) [PMID 32296183]; SPRY4 (IntAct/BioGRID) [PMID 32296183]; SSC4D (BioGRID) [PMID 32296183]; TP53BP1 (IntAct/BioGRID) [PMID 32296183]; TRAF2 (IntAct/BioGRID) [PMID 25416956, 32296183]; TRIM23 (IntAct/BioGRID) [PMID 25416956]; TRIM27 (IntAct/BioGRID) [PMID 32296183]; TRIM42 (IntAct/BioGRID) [PMID 32296183]; TRIP6 (IntAct/BioGRID) [PMID 25416956]; TSGA10 (IntAct/BioGRID) [PMID 25416956]; TSPAN4 (IntAct/BioGRID) [PMID 32296183]; TSR2 (IntAct/BioGRID) [PMID 32296183]; UFSP1 (IntAct/BioGRID) [PMID 32296183]; UNKL (IntAct/BioGRID) [PMID 32296183]; WWOX (IntAct/BioGRID) [PMID 32296183]; ZMAT5 (IntAct/BioGRID) [PMID 32296183]; ZMYND11 (IntAct/BioGRID) [PMID 24981860]; ZNF330 (IntAct/BioGRID) [PMID 32296183].